Organism: Bos taurus
Source: Gene Ontology annotations
Aspect: biological process
Evidence codes: IEA electronic annotation

Genes annotated directly (1):
- MAPK15 (mitogen-activated protein kinase 15): involved in, IEA

GO term: positive regulation of metaphase/anaphase transition of meiosis I
Any process that activates or increases the frequency, rate or extent of metaphase/anaphase transition of meiosis I.
Identifier: GO:1905188
Synonyms: positive regulation of meiosis I metaphase/anaphase transition
Parent terms: is a positive regulation of metaphase/anaphase transition of meiotic cell cycle; is a regulation of metaphase/anaphase transition of meiosis I
Regulates: positively regulates metaphase/anaphase transition of meiosis I
